Organism: Rattus norvegicus
Source: miEAA, miRWalk GO mature

microRNAs (1):
- rno-miR-1-3p

microRNA set: GO0051085 chaperone mediated protein folding requiring cofactor
